Organism: Homo sapiens
Source: miEAA, GO Annotations indirect mature

microRNAs (19):
hsa-miR-1292-3p, hsa-miR-1471, hsa-miR-147a, hsa-miR-1913, hsa-miR-223-5p, hsa-miR-297, hsa-miR-324-3p, hsa-miR-335-5p, hsa-miR-4313, hsa-miR-4781-3p, hsa-miR-548az-5p, hsa-miR-548t-5p, hsa-miR-567, hsa-miR-595, hsa-miR-6818-5p, hsa-miR-6867-5p, hsa-miR-6882-3p, hsa-miR-6887-3p, hsa-miR-7108-3p

microRNA set: regulation of odontogenesis (GO:0042481)
